# Golgi cisterna (GO:0031985)

Organism: Drosophila melanogaster
Source: FlyEnrichr library GO Cellular Component 2018
Set type: genes annotated to a Gene Ontology cellular component

Genes (30):
- Papst2 (PAPS transporter 2)
- GPHR (Golgi pH Regulator)
- Golgin84 (Golgin-84)
- FucTA (alpha1,3-fucosyltransferase A)
- Tango1 (Transport and Golgi organization 1)
- CG8841 (uncharacterized protein)
- scat (scattered)
- Gmap (Golgi microtubule-associated protein)
- GCC185 (GRIP and coiled-coil domain containing 185 kDa)
- sau (sauron)
- garz (gartenzwerg)
- GM130 (Golgi matrix protein 130 kD)
- lva (lava lamp)
- Mgat1 (Mannosyl (alpha-1,3-)-glycoprotein beta-1,2-N-acetylglucosaminyltransferase)
- Golgin245 (Golgin-245)
- fng (fringe)
- CG9590 (uncharacterized protein)
- CG14971 (uncharacterized protein)
- CG8708 (uncharacterized protein)
- Pgant9 (Polypeptide N-Acetylgalactosaminyltransferase 9)
- GCC88 (GRIP and coiled-coil domain containing 88 kDa)
- sfl (sulfateless)
- Glg1 (Golgi complex-localized glycoprotein 1)
- senju (senju)
- Golgin97 (Golgin 97)
- frc (fringe connection)
- CG14511 (uncharacterized protein)
- opm (opossum)
- Gos28 (Golgi SNARE, 28 kDa)
- Mgat2 (Mannosyl (alpha-1,6-)-glycoprotein beta-1,2-N-acetylglucosaminyltransferase)
